Streptomyces toyocaensis: curated Gene Ontology annotations
Source: UniProt-GOA
Evidence codes: IDA direct assay; IPI physical interaction

acyltransferase activity, transferring groups other than amino-acyl groups (molecular function, GO:0016747)
- Q8KLK5 (3,5-dihydroxyphenylacetyl-CoA synthase): enables, IDA PMID:22492619

identical protein binding (molecular function, GO:0042802)
- BU52_01220 ((3,5-dihydroxyphenyl)acetyl-CoA 1,2-dioxygenase): enables, IPI with UniProtKB:Q8KLK7 PMID:17507985

oxidoreductase activity, acting on single donors with incorporation of molecular oxygen, incorporation of two atoms of oxygen (molecular function, GO:0016702)
- BU52_01220: enables, IDA PMID:18004875; enables, IDA PMID:17507985
